Organism: Homo sapiens
Source: miEAA, GO Annotations indirect mature

microRNAs (39):
- hsa-miR-7160-5p
- hsa-miR-1827
- hsa-miR-651-5p
- hsa-miR-4485-5p
- hsa-miR-6791-3p
- hsa-miR-6741-3p
- hsa-miR-485-5p
- hsa-miR-5571-3p
- hsa-miR-302f
- hsa-miR-6893-5p
- hsa-miR-940
- hsa-miR-564
- hsa-miR-1304-3p
- hsa-miR-154-5p
- hsa-miR-4722-5p
- hsa-miR-539-5p
- hsa-miR-1972
- hsa-miR-219b-3p
- hsa-miR-4266
- hsa-miR-6771-5p
- hsa-miR-4649-3p
- hsa-miR-6890-3p
- hsa-miR-2276-3p
- hsa-miR-4638-5p
- hsa-miR-6884-5p
- hsa-miR-6746-5p
- hsa-miR-665
- hsa-miR-1281
- hsa-miR-1911-3p
- hsa-miR-6808-5p
- hsa-miR-4779
- hsa-miR-4768-3p
- hsa-miR-6829-3p
- hsa-miR-383-3p
- hsa-miR-580-3p
- hsa-miR-24-3p
- hsa-miR-5189-3p
- hsa-miR-15a-3p
- hsa-miR-4695-5p

microRNA set: RNA polymerase I preinitiation complex assembly (GO:0001188)
